# PMC9632455-hoac043 Supplementary st3.xlsx-Up-regulated genes-Supplementary Table SIII Up-regulated Genes - Up-Regulated Genes In Receptive Epithelium Receptive Stroma And In Both Cell Types

Organism: Homo sapiens
Source: Enrichr library Rummagene signatures
Set type: gene sets mined from supplementary tables of open-access papers
Resource: https://rummagene.com/

Labelled up (371):
AAK1, ABCF1, ACTG2, ADGRF1, ADM, ADSS2, ALCAM, AMDHD2, AMIGO2, ANKRD12, AP2A2, AP2B1, APLP2, ARFGAP3, ARG2, ARHGDIA, ARHGEF28, ARHGEF3, ARHGEF38, ARID5A, ARPC1B, ARPP19, ASXL2, ATP2C2, ATP5MK,
ATP6V0C, ATP6V0E1, ATP6V1A, ATP6V1E1, B4GALT4, BABAM2, BCL10, BET1, BLOC1S5, BLVRA, BLVRB, BRD7, BTD, C2CD4B, CAPG, CARHSP1, CAVIN3, CBR1, CD24, CD2BP2, CD44, CD46, CD59, CDA, CDC42SE2,
CDH1, CDK2AP2, CDYL2, CFDP1, CHMP3, CHRAC1, CISD1, CITED2, CLDN10, CLEC4E, CLIC1, CLIP1, CLU, CNN2, CNOT1, COMMD5, COX20, COXFA4L2, CP, CREBRF, CRIP2, CRIPT, CRISP3, CSTB, CTSA,
CTSD, CYB561D2, CYB5B, CYP3A5, DAZAP2, DBNDD2, DCTPP1, DDIT3, DDRGK1, DDT, DDTL, DDX52, DDX54, DEGS1, DEPTOR, DERL1, DERL2, DHDDS, DHX8, DLGAP1, DMAC2, DMXL1, DNAJC15, DUSP23, DUSP3,
DYNC1I2, DYNLT3, EIF1, EIF4E2, EIF5B, ELK3, EML4, ENTPD5, EPB41, EPHX1, ERGIC1, F11R, FAM114A1, FAM133A, FAM133B, FAM13A, FAM177A1, FKBP2, FLOT1, FOSL2, FOXP1, FTH1, FUT2, FUT2BP, FYTTD1,
GABARAPL1, GABARAPL3, GCC2, GCNT2, GDF15, GDI1, GLYR1, GNB5, GNG12, GOSR1, GPR108, GPR160, GPS2, GPX1, GRB7, GRN, GUK1, H2AJ, HERC2, HGD, HIGD1A, HLA-DMA, HLA-DMB, HM13, HNMT,
HOPX, HOXB5, HRAS, HSD17B2, HTATIP2, IDO1, IER3, IFI30, IFITM2, IFITM3, IGFBP5, IRF2, IRX3, ISG15, ITGB1, ITM2B, JPT1, KANK2, KIAA1217, KIF12, KPNA6, KRT19, KRT7, LACTB2, LARP1B,
LCN2, LEO1, LMAN2, LMO7, LRRC59, LUZP1, MAOA, MAP1LC3A, MAP3K4, MAP7, MAPK6, MBD4, MBTPS1, MET, METAP2, MFAP5, MFF, MGST3, MICU1, MIEN1, MIGA1, MINDY1, MINDY2, MITF, MPC1,
MPHOSPH8, MRPS18A, MRPS5, MTERF1, MTHFD2, MTHFS, MUC20, MVP, MYL12A, MYL12B, MYOF, NAA50, NAPA, NAPG, NARF, NBEAL1, NCOA3, NDRG1, NDUFB4, NDUFS7, NEU1, NFE2L2, NME6, NMT1, NSD3,
NT5C2, NTMT1, NUDCD3, NUPR1, ORMDL2, PAPSS1, PCED1B, PCNP, PDZK1IP1, PFDN1, PFDN4, PHLDA2, PIAS4, PIGC, PIGR, PILRB, PIP4K2C, PLAAT3, PLSCR1, PMM2, PNP, PNPLA8, POMP, POR, PPFIBP2,
PRDM2, PRKRIP1, PRMT2, PRSS8, PSMC1, PSMD9, PSME3, PTPRK, RAB11A, RAB9A, RABAC1, RBM39, RBP4, RCE1, RERE, RETREG1, RGL2, RHOC, RHPN2, RHPN2P1, RIOK3, RNF103-CHMP3, RNF19A, RNF213, RORC,
RPN1, RPS6KA5, RSU1, RTN3, S100A13, S100A14, SAR1A, SCAF11, SCAMP2, SCCPDH, SCNN1A, SDCBP2, SEC11C, SEC61A1, SEC62, SENP7, SERINC2, SFN, SGK1, SHFL, SHTN1, SINHCAF, SLC2A9, SLC40A1, SLC44A4,
SMIM29, SNCG, SNRNP35, SNX6, SP100, SPAG7, SPARCL1, SPINT2, SPP1, SPTLC3, SQSTM1, SREK1IP1, STAU2, STRAP, STX7, SVBP, SYNRG, SYS1, SYTL3, TAGLN2, TALDO1, TBCB, TCIM, TGFB2, TIMM17A,
TJP1, TLE5, TMBIM1, TMCO1, TMED2, TMED5, TMEM115, TMEM179B, TMEM50A, TMPRSS4, TNFRSF14, TNFSF10, TOR1AIP2, TPD52, TRAK2, TRAM1, TRIM27, TRMT6, TSPAN12, TST, TUBA1A, TUBA4A, TUT7, TWF2, TXNIP,
UCP2, UPF2, UPK1B, UPP1, USP47, VAMP8, VEGFA, WASF2, WDR45B, WLS, XRN2, YWHAZ, ZC3HAV1, ZFP36L1, ZMAT5, ZMYND8, ZNF486, ZNF506, ZNF679, ZNF722, ZNF735

Study: PMC9632455
